GO term: TOM-TIM22-mediated mitochondrial inner membrane protein insertion
Species: Aspergillus nidulans FGSC A4
Database: Gene Ontology annotations
Description: The import of multipass-membrane proteins from the cytosol and their insertion into the mitochondrial inner membrane, supported by tiny-tim chaperones.
Identifier: GO:7770061
Parent terms: is a protein insertion into mitochondrial inner membrane
Aspect: biological process
Evidence codes: IEA electronic annotation

Genes annotated directly (1):
- tim10: involved in, IEA
